positive regulation of estradiol secretion
Homo sapiens, Gene Ontology annotations

Any process that activates or increases the frequency, rate or extent of estradiol secretion.

Identifier: GO:2000866
Synonyms: positive regulation of oestradiol secretion
Parent terms: is a positive regulation of steroid hormone secretion; is a regulation of estradiol secretion
Regulates: positively regulates estradiol secretion
Aspect: biological process
Evidence codes: IDA direct assay

Genes annotated directly (2):
- SPP1 (secreted phosphoprotein 1): involved in, IDA PMID:26482249
- CYP19A1 (cytochrome P450 family 19 subfamily A member 1): involved in, IDA PMID:26482249
